Organism: Homo sapiens
Source: miEAA, NPInter precursor

microRNAs (3):
hsa-mir-196a-2, hsa-mir-107, hsa-mir-6807

microRNA set: RP11-156E6.1
